# cellular response to tumor necrosis factor (GO:0071356)

Organism: Mus musculus
Source: miEAA, GO Annotations indirect mature

microRNAs (138):
- mmu-miR-10a-5p
- mmu-miR-378a-3p
- mmu-miR-324-3p
- mmu-miR-29a-3p
- mmu-miR-329-3p
- mmu-miR-15a-5p
- mmu-miR-30e-5p
- mmu-miR-675-3p
- mmu-miR-673-5p
- mmu-miR-34a-5p
- mmu-miR-291b-3p
- mmu-miR-717
- mmu-miR-29b-1-5p
- mmu-miR-466l-5p
- mmu-miR-106b-5p
- mmu-miR-1195
- mmu-miR-466i-3p
- mmu-miR-20a-5p
- mmu-miR-301a-3p
- mmu-miR-3057-3p
- mmu-miR-466b-3p
- mmu-miR-141-3p
- mmu-miR-758-3p
- mmu-miR-200a-3p
- mmu-miR-466k
- mmu-miR-126a-5p
- mmu-miR-466o-3p
- mmu-miR-669b-5p
- mmu-miR-5119
- mmu-miR-205-5p
- mmu-miR-93-5p
- mmu-miR-339-5p
- mmu-miR-200b-3p
- mmu-miR-103-3p
- mmu-let-7b-5p
- mmu-miR-709
- mmu-miR-136-5p
- mmu-miR-466d-5p
- mmu-miR-149-5p
- mmu-miR-16-5p
- mmu-miR-204-5p
- mmu-miR-5135
- mmu-miR-669m-3p
- mmu-miR-26a-5p
- mmu-miR-195a-5p
- mmu-miR-130b-3p
- mmu-miR-1192
- mmu-miR-338-3p
- mmu-miR-181a-5p
- mmu-miR-128-3p
- mmu-miR-1896
- mmu-miR-466e-3p
- mmu-miR-298-5p
- mmu-miR-181b-5p
- mmu-miR-466c-3p
- mmu-miR-7b-5p
- mmu-miR-362-5p
- mmu-miR-142a-3p
- mmu-miR-125b-1-3p
- mmu-miR-223-3p
- mmu-miR-144-3p
- mmu-miR-10b-5p
- mmu-miR-340-5p
- mmu-miR-362-3p
- mmu-miR-3086-3p
- mmu-miR-101a-3p
- mmu-miR-199a-3p
- mmu-miR-335-3p
- mmu-miR-466a-3p
- mmu-miR-29b-3p
- mmu-miR-5107-5p
- mmu-miR-466n-3p
- mmu-miR-467g
- mmu-miR-33-5p
- mmu-miR-3082-5p
- mmu-miR-146b-5p
- mmu-miR-669f-3p
- mmu-miR-27a-3p
- mmu-miR-27b-3p
- mmu-miR-199a-5p
- mmu-miR-759
- mmu-miR-1933-3p
- mmu-miR-188-3p
- mmu-miR-690
- mmu-miR-804
- mmu-miR-466m-3p
- mmu-miR-130a-3p
- mmu-miR-5124a
- mmu-miR-410-5p
- mmu-miR-1199-5p
- mmu-miR-138-5p
- mmu-miR-98-5p
- mmu-miR-467f
- mmu-miR-124-3p
- mmu-miR-876-5p
- mmu-miR-200c-3p
- mmu-miR-3076-5p
- mmu-miR-214-3p
- mmu-miR-342-5p
- mmu-miR-761
- mmu-miR-297b-3p
- mmu-miR-297b-5p
- mmu-miR-3089-5p
- mmu-miR-22-3p
- mmu-miR-3473c
- mmu-miR-301b-3p
- mmu-miR-327
- mmu-miR-129-5p
- mmu-miR-665-3p
- mmu-miR-17-5p
- mmu-miR-706
- mmu-miR-511-3p
- mmu-miR-19b-3p
- mmu-miR-27a-5p
- mmu-miR-1b-5p
- mmu-miR-34b-5p
- mmu-miR-495-3p
- mmu-miR-541-5p
- mmu-miR-466p-3p
- mmu-miR-9-5p
- mmu-miR-150-5p
- mmu-miR-297c-5p
- mmu-miR-217-5p
- mmu-let-7i-5p
- mmu-miR-146a-5p
- mmu-miR-297a-5p
- mmu-miR-122-5p
- mmu-miR-101b-3p
- mmu-miR-466d-3p
- mmu-miR-434-3p
- mmu-miR-1969
- mmu-miR-3097-3p
- mmu-miR-466i-5p
- mmu-miR-155-5p
- mmu-miR-493-3p
- mmu-miR-182-5p
- mmu-miR-466l-3p
- mmu-miR-24-3p
